Disease: Epilepsy in children
Species: Homo sapiens
Database: DisGeNET, all sources
UMLS: C3826394
Class: Disease or Syndrome

Score below 0.1, mostly text-mined (12):
CYP3A5, OPN1MW, HMGB1, IL1B, MOG, ABCB1, SCN3A, TBC1D9, MIR142, MIR223, OPN1MW2, OPN1MW3
